Organism: Homo sapiens
Source: miEAA, GO Annotations indirect mature

microRNAs (426):
hsa-let-7a-2-3p, hsa-let-7a-5p, hsa-let-7b-5p, hsa-let-7c-5p, hsa-let-7d-5p, hsa-let-7e-5p, hsa-let-7f-5p, hsa-let-7g-3p, hsa-let-7g-5p, hsa-let-7i-3p, hsa-let-7i-5p, hsa-miR-106a-3p, hsa-miR-106a-5p, hsa-miR-106b-5p, hsa-miR-1199-3p, hsa-miR-1208, hsa-miR-124-3p, hsa-miR-1247-3p, hsa-miR-1250-3p, hsa-miR-125a-3p, hsa-miR-125a-5p, hsa-miR-125b-1-3p, hsa-miR-125b-5p, hsa-miR-126-3p, hsa-miR-1260a,
hsa-miR-1260b, hsa-miR-1268a, hsa-miR-1268b, hsa-miR-1277-5p, hsa-miR-1279, hsa-miR-128-3p, hsa-miR-1281, hsa-miR-1287-5p, hsa-miR-1289, hsa-miR-129-1-3p, hsa-miR-129-2-3p, hsa-miR-1296-5p, hsa-miR-1304-3p, hsa-miR-1305, hsa-miR-130a-3p, hsa-miR-130b-3p, hsa-miR-1323, hsa-miR-133a-3p, hsa-miR-134-5p, hsa-miR-137-3p, hsa-miR-139-3p, hsa-miR-139-5p, hsa-miR-143-3p, hsa-miR-144-3p, hsa-miR-1468-3p,
hsa-miR-146a-3p, hsa-miR-146a-5p, hsa-miR-147a, hsa-miR-148a-3p, hsa-miR-148a-5p, hsa-miR-148b-3p, hsa-miR-149-5p, hsa-miR-151a-5p, hsa-miR-151b, hsa-miR-153-5p, hsa-miR-155-3p, hsa-miR-155-5p, hsa-miR-15b-5p, hsa-miR-16-5p, hsa-miR-17-5p, hsa-miR-181a-2-3p, hsa-miR-181a-5p, hsa-miR-181b-5p, hsa-miR-181c-3p, hsa-miR-181d-5p, hsa-miR-1827, hsa-miR-184, hsa-miR-185-5p, hsa-miR-186-5p, hsa-miR-188-3p,
hsa-miR-188-5p, hsa-miR-18a-3p, hsa-miR-1908-3p, hsa-miR-1909-3p, hsa-miR-190a-3p, hsa-miR-1910-3p, hsa-miR-192-5p, hsa-miR-193a-3p, hsa-miR-193a-5p, hsa-miR-193b-3p, hsa-miR-193b-5p, hsa-miR-196a-5p, hsa-miR-196b-5p, hsa-miR-199a-5p, hsa-miR-199b-5p, hsa-miR-19a-3p, hsa-miR-19b-3p, hsa-miR-200a-3p, hsa-miR-203a-3p, hsa-miR-204-3p, hsa-miR-205-5p, hsa-miR-20a-5p, hsa-miR-20b-5p, hsa-miR-21-5p, hsa-miR-210-3p,
hsa-miR-211-3p, hsa-miR-2116-5p, hsa-miR-214-3p, hsa-miR-215-5p, hsa-miR-216a-5p, hsa-miR-216b-3p, hsa-miR-218-5p, hsa-miR-22-3p, hsa-miR-22-5p, hsa-miR-221-5p, hsa-miR-222-5p, hsa-miR-24-3p, hsa-miR-2467-3p, hsa-miR-25-3p, hsa-miR-26b-5p, hsa-miR-27a-3p, hsa-miR-27b-3p, hsa-miR-2861, hsa-miR-296-3p, hsa-miR-29a-3p, hsa-miR-29b-3p, hsa-miR-29c-3p, hsa-miR-300, hsa-miR-301a-3p, hsa-miR-301a-5p,
hsa-miR-301b-3p, hsa-miR-301b-5p, hsa-miR-302a-5p, hsa-miR-302b-3p, hsa-miR-302c-3p, hsa-miR-31-5p, hsa-miR-3116, hsa-miR-3117-5p, hsa-miR-3127-5p, hsa-miR-3133, hsa-miR-3134, hsa-miR-3135b, hsa-miR-3140-3p, hsa-miR-3145-5p, hsa-miR-3150a-5p, hsa-miR-3150b-3p, hsa-miR-3150b-5p, hsa-miR-3153, hsa-miR-3156-3p, hsa-miR-3157-5p, hsa-miR-3170, hsa-miR-3179, hsa-miR-3180-5p, hsa-miR-3198, hsa-miR-32-5p,
hsa-miR-3202, hsa-miR-323b-5p, hsa-miR-324-5p, hsa-miR-326, hsa-miR-328-5p, hsa-miR-329-3p, hsa-miR-329-5p, hsa-miR-331-3p, hsa-miR-335-5p, hsa-miR-34a-5p, hsa-miR-34c-3p, hsa-miR-3609, hsa-miR-3612, hsa-miR-3613-3p, hsa-miR-3617-5p, hsa-miR-3619-5p, hsa-miR-362-3p, hsa-miR-3622b-5p, hsa-miR-363-3p, hsa-miR-3646, hsa-miR-3662, hsa-miR-3666, hsa-miR-3667-3p, hsa-miR-367-3p, hsa-miR-3678-5p,
hsa-miR-3680-5p, hsa-miR-3692-5p, hsa-miR-375-3p, hsa-miR-377-5p, hsa-miR-378a-5p, hsa-miR-381-3p, hsa-miR-382-5p, hsa-miR-3921, hsa-miR-3924, hsa-miR-3941, hsa-miR-409-3p, hsa-miR-423-3p, hsa-miR-4252, hsa-miR-4257, hsa-miR-4269, hsa-miR-4270, hsa-miR-4273, hsa-miR-4291, hsa-miR-4292, hsa-miR-4294, hsa-miR-4295, hsa-miR-4301, hsa-miR-4306, hsa-miR-4309, hsa-miR-431-5p,
hsa-miR-4311, hsa-miR-4315, hsa-miR-4326, hsa-miR-4427, hsa-miR-4437, hsa-miR-4438, hsa-miR-4441, hsa-miR-4444, hsa-miR-4458, hsa-miR-4464, hsa-miR-4467, hsa-miR-4473, hsa-miR-4476, hsa-miR-4477a, hsa-miR-4485-5p, hsa-miR-4500, hsa-miR-4506, hsa-miR-4514, hsa-miR-4517, hsa-miR-4524b-3p, hsa-miR-4534, hsa-miR-454-3p, hsa-miR-455-3p, hsa-miR-4632-3p, hsa-miR-4639-5p,
hsa-miR-4644, hsa-miR-4646-5p, hsa-miR-4653-5p, hsa-miR-4668-5p, hsa-miR-4677-5p, hsa-miR-4680-3p, hsa-miR-4690-3p, hsa-miR-4692, hsa-miR-4695-3p, hsa-miR-4695-5p, hsa-miR-4696, hsa-miR-4719, hsa-miR-4731-5p, hsa-miR-4738-3p, hsa-miR-4742-5p, hsa-miR-4747-5p, hsa-miR-4748, hsa-miR-4753-5p, hsa-miR-4764-3p, hsa-miR-4781-3p, hsa-miR-4784, hsa-miR-4789-3p, hsa-miR-4790-3p, hsa-miR-4790-5p, hsa-miR-4793-3p,
hsa-miR-4796-3p, hsa-miR-4798-3p, hsa-miR-484, hsa-miR-486-3p, hsa-miR-490-3p, hsa-miR-495-3p, hsa-miR-498-5p, hsa-miR-5000-5p, hsa-miR-500a-3p, hsa-miR-5011-5p, hsa-miR-503-5p, hsa-miR-504-5p, hsa-miR-505-3p, hsa-miR-506-5p, hsa-miR-5088-5p, hsa-miR-512-3p, hsa-miR-514a-3p, hsa-miR-514b-3p, hsa-miR-5187-3p, hsa-miR-5192, hsa-miR-5196-5p, hsa-miR-519a-3p, hsa-miR-519b-3p, hsa-miR-519c-3p, hsa-miR-519d-3p,
hsa-miR-520a-5p, hsa-miR-520f-3p, hsa-miR-520g-3p, hsa-miR-520h, hsa-miR-525-5p, hsa-miR-526b-3p, hsa-miR-541-3p, hsa-miR-543, hsa-miR-548aa, hsa-miR-548ah-5p, hsa-miR-548aj-5p, hsa-miR-548ap-3p, hsa-miR-548av-3p, hsa-miR-548aw, hsa-miR-548c-3p, hsa-miR-548d-3p, hsa-miR-548e-5p, hsa-miR-548f-5p, hsa-miR-548g-5p, hsa-miR-548l, hsa-miR-548o-3p, hsa-miR-548t-3p, hsa-miR-548x-5p, hsa-miR-549a-3p, hsa-miR-552-3p,
hsa-miR-552-5p, hsa-miR-5580-3p, hsa-miR-5584-5p, hsa-miR-5589-3p, hsa-miR-5589-5p, hsa-miR-559, hsa-miR-564, hsa-miR-567, hsa-miR-5680, hsa-miR-5683, hsa-miR-5685, hsa-miR-5688, hsa-miR-5693, hsa-miR-5695, hsa-miR-570-3p, hsa-miR-5702, hsa-miR-574-5p, hsa-miR-579-3p, hsa-miR-582-3p, hsa-miR-582-5p, hsa-miR-584-5p, hsa-miR-585-3p, hsa-miR-590-3p, hsa-miR-593-3p, hsa-miR-593-5p,
hsa-miR-598-5p, hsa-miR-603, hsa-miR-6072, hsa-miR-6077, hsa-miR-6079, hsa-miR-6086, hsa-miR-612, hsa-miR-6132, hsa-miR-615-3p, hsa-miR-616-3p, hsa-miR-618, hsa-miR-629-5p, hsa-miR-641, hsa-miR-6499-3p, hsa-miR-650, hsa-miR-6504-3p, hsa-miR-6505-5p, hsa-miR-6509-3p, hsa-miR-6511a-5p, hsa-miR-6516-5p, hsa-miR-654-5p, hsa-miR-663a, hsa-miR-664b-3p, hsa-miR-665, hsa-miR-670-3p,
hsa-miR-6715b-5p, hsa-miR-6722-3p, hsa-miR-6730-3p, hsa-miR-6733-5p, hsa-miR-6734-3p, hsa-miR-6736-3p, hsa-miR-6739-3p, hsa-miR-6739-5p, hsa-miR-6754-5p, hsa-miR-6755-3p, hsa-miR-6758-3p, hsa-miR-6760-3p, hsa-miR-6768-3p, hsa-miR-6770-3p, hsa-miR-6776-3p, hsa-miR-6778-3p, hsa-miR-6786-5p, hsa-miR-6787-3p, hsa-miR-6791-5p, hsa-miR-6795-5p, hsa-miR-6807-5p, hsa-miR-6818-5p, hsa-miR-6825-5p, hsa-miR-6828-5p, hsa-miR-6832-3p,
hsa-miR-6836-5p, hsa-miR-6840-3p, hsa-miR-6849-3p, hsa-miR-6855-5p, hsa-miR-6856-3p, hsa-miR-6867-5p, hsa-miR-6868-3p, hsa-miR-6868-5p, hsa-miR-6871-5p, hsa-miR-6872-3p, hsa-miR-6876-5p, hsa-miR-6882-5p, hsa-miR-6885-5p, hsa-miR-6887-5p, hsa-miR-6888-5p, hsa-miR-6891-3p, hsa-miR-7-1-3p, hsa-miR-7-2-3p, hsa-miR-7-5p, hsa-miR-708-5p, hsa-miR-7106-5p, hsa-miR-7109-5p, hsa-miR-7151-3p, hsa-miR-7155-5p, hsa-miR-7156-5p,
hsa-miR-744-5p, hsa-miR-761, hsa-miR-765, hsa-miR-7845-5p, hsa-miR-7850-5p, hsa-miR-8064, hsa-miR-8065, hsa-miR-8073, hsa-miR-8081, hsa-miR-8082, hsa-miR-8088, hsa-miR-8485, hsa-miR-877-3p, hsa-miR-888-3p, hsa-miR-891a-3p, hsa-miR-892c-5p, hsa-miR-9-5p, hsa-miR-922, hsa-miR-924, hsa-miR-92a-3p, hsa-miR-92b-3p, hsa-miR-92b-5p, hsa-miR-93-3p, hsa-miR-93-5p, hsa-miR-9500,
hsa-miR-98-5p

microRNA set: positive regulation of protein targeting to membrane (GO:0090314)
